Dermatophagoides pteronyssinus: curated Gene Ontology annotations
Source: UniProt-GOA
Evidence codes: EXP inferred from experiment; IDA direct assay; IMP mutant phenotype; IPI physical interaction; ISS sequence or structural similarity

mitochondrial electron transport, ubiquinol to cytochrome c (biological process, GO:0006122)
- A0A0K2GUJ4 (Cytochrome b-c1 complex subunit 7): involved in, ISS

oligosaccharide catabolic process (biological process, GO:0009313)
- P49274 (Alpha-amylase): involved in, IDA PMID:1710630; involved in, IDA PMID:8781672

protein complex oligomerization (biological process, GO:0051259)
- DERP5 (Mite allergen Der p 5): involved in, IDA PMID:20534590

IgE binding (molecular function, GO:0019863)
- L7N6F8 (Major mite allergen Der p 23): enables, IMP PMID:24733847

alpha-amylase activity (molecular function, GO:0004556)
- P49274: enables, IDA PMID:8781672; enables, IDA PMID:1710630

calcium ion binding (molecular function, GO:0005509)
- P49274: enables, ISS

chitin binding (molecular function, GO:0008061)
- L7N6F8: NOT enables, IDA PMID:26602749
- Q4JK71 (Chitinase-like mite allergen Der p 18.0101): enables, IDA PMID:27548813

chloride ion binding (molecular function, GO:0031404)
- P49274: enables, ISS

cysteine-type peptidase activity (molecular function, GO:0008234)
- DERP1 (Peptidase 1): enables, IDA (has input UniProtKB:Q8CIP3) PMID:28768771; enables, IDA (has input UniProtKB:Q96LB2) PMID:28768771

protein binding (molecular function, GO:0005515)
- DERP2 (Mite group 2 allergen Der p 2): enables, IPI with UniProtKB:O00206-1 PMID:19060881; enables, IPI with UniProtKB:Q9Y6Y9 PMID:19060881

protein homodimerization activity (molecular function, GO:0042803)
- DERP5: enables, IDA PMID:20534590
- Q2L7C5 (Mite allergen Der p 21.0101): enables, IDA PMID:18445190

cytoplasm (cellular component, GO:0005737)
- Q2L7C5: located in, IDA PMID:18445190

cytoplasmic vesicle (cellular component, GO:0031410)
- L7N6F8: located in, IDA PMID:23460742

endoplasmic reticulum (cellular component, GO:0005783)
- L7N6F8: located in, IDA PMID:23460742
- Q2L7C5: located in, IDA PMID:18445190

extracellular region (cellular component, GO:0005576)
- DERP1: located in, EXP PMID:16148130
- L7N6F8: located in, IDA PMID:23460742
- Q4JK71: located in, IDA PMID:27548813
- Q2L7C5: located in, IDA PMID:18445190
- P49274: located in, IDA PMID:10545763; located in, IDA PMID:1710630; located in, IDA PMID:1718897

matrix side of mitochondrial inner membrane (cellular component, GO:0099617)
- A0A0K2GUJ4: located in, ISS

respiratory chain complex III (cellular component, GO:0045275)
- A0A0K2GUJ4: part of, ISS

vesicle (cellular component, GO:0031982)
- Q2L7C5: located in, IDA PMID:18445190
